Organism: Homo sapiens
Source: ChEA3 tissue library, breast
Content: genes co-expressed with the factor in samples of this tissue

Co-expressed genes (300):
UBTFL9, ETFBKMT, TTLL5, TRIM72, PTGIR, SLX4IP, COLEC12, MINAR2, LRTM1, ZNF578, BCDIN3D, MYOG, KIAA1210, PAK3, ENOX1, RNASEH2B, DCUN1D3, ERCC4, LRRC37A, ZSWIM1, GPR85, WNT3, GSTT4, ZNF280B, TIMM50,
PCNX2, RP11-113I24.1, PPM1N, LCOR, MTHFD2P1, SENP2, STK33P1, RIC8B, ZNF70, CELF4, CNKSR2, TIAL1, CCBE1, GABBR2, SCUBE1, TOX4, SLC30A4, RNF150, TTC39C, PGBD4, EFR3B, LANCL3, TRIM38, RPGRIP1, SUZ12P1,
GPALPP1, PDGFA, FAM76A, MIA2, GRM3, CTD-2369P2.10, PCDHB1, ZNF506, RP11-43P5.1, B3GALT1, MIR9-1HG, SYT14, RPGRIP1L, ANKS1B, RP11-324F21.1, FBXL18, MARK2P11, SRGAP2B, SULT1A1, KLLN, CCR4, DAW1, TNFRSF13C, MCOLN3, DISP2,
GPLD1, ARHGAP22, SDC3, ELAVL3, EMX2, ZC2HC1C, STXBP4, SLC30A7, PPIE, HNRNPA1P54, AC073055.2, ALG14, NDP, TCF21, FMR1, MON1B, C4orf36, ELOA3P, AC008072.1, OAZ2, FAM169BP, CDKL5, SFI1, H3P41, AC004945.1,
FABP5P3, NEFLP1, ZC3H11D, CELF5, CHST5, ZSCAN5A, RP11-74M13.4, SHISA9, PCDHA4, RP5-1000K24.2, AC091493.1, RP11-455G16.1, HIF3A, CACNA1A, EPS15P1, LMO3, MIR1915HG, WDPCP, LILRB1, ZNF333, ZKSCAN3, RP11-393I23.3, FANK1, FAM241A, COX6B1P7,
AL139333.1, ISCUP1, RP11-47I22.4, TMEM182, AC079753.4, RP11-536C10.3, SIAE, ZNF100, TRIM41, SELENOWP1, FAM110B, AC008914.1, GSG1, TOGARAM2, ADGRF5P1, RANP2, STK33, CRYBB2P1, ZNF670-ZNF695, PGM5P2, GALR1, AC073476.1, ZNF462, ORC4, AC007326.1,
ALG11, CAPS2, AL023806.1, PARP15, ST8SIA1, MEIOC, SPP2, ATP10B, RAB2B, NAV3, HMGN1P14, ZNF268, ABCC9, HTN3, FBXO48, TMEM212, MCF2L2, AL136097.1, GNRHR2, CFAP69, KIR3DX1, TTC34, PATE4, ATP9B, PDE11A,
FGF13, TRMT9B, CFAP92, MAB21L3, RP11-93O17.2, ZNF519, LINC02898, TSPY23P, HERC2P8, EFCAB12, KPNA5, SULT1B1, PATE2, ASB3, TCAF2, RP11-395C17.1, CCDC125, CDC27P3, IQCF3, CT476828.20, RP1-274L7.4, CYB5R5, GADL1, TPRXL, KLHL33,
HERC2P5, EPB41L4A, LCTL, UNC80, RP11-844G16.1, NUGGC, EYS, FPGT-TNNI3K, KRASP1, WTIP, KLRD1, ZNF736P3Y, ATXN3, ASTN2, SLFN12L, FSIP2, DNM1P47, RP11-484L7.2, EPPIN, NEDD4, ACOT11, KIAA1328, RP11-749H20.3, CCDC30, HTN1,
EFCAB3, AC110602.1, INO80C, RP11-622J9.1, CYB5R4, RP11-200A13.1, CTCFL, LCLAT1, MYLK3, COL28A1, ZNF445, KHDC1, BCO2, ROCK1P1, L2HGDH, OR7E94P, GRAMD4P3, TPH2, RP11-104H15.12, CCT6B, HHLA1, SCLY, CCDC90B, HERC2P4, SLC14A2,
SLC4A5, LDHAL6CP, RP11-308D16.2, PDLIM2, SLC38A6, CYP3A5, RDH16, ZNF471, SLC7A14, C1QTNF9, RP11-10O17.1, UTS2B, FAM228B, AC007322.7, CACNB4, FGF5, RP11-307A17.2, ZNF286B, PACRGL, RP11-153M7.3, C12orf60, PTCH2, TEX35, FAM106A, ARL10,
BLOC1S6, SERTAD4BP, PPIP5K2, MTO1, REXO1L1P, PPP5D1P, ZNF483, GPATCH2, MYO9A, CA5A, ACVR2B, FRK, DPP6, ZNF383, DPY19L2P2, IGFL4, AC017081.1, AC017081.3, ITGB3BP, CECR2, MZB1, RP11-169L17.3, CTD-2311M21.2, KCNV1, ZFPM2

Transcription factor: ZNF527 (zinc finger protein 527)
